Compound: folic acid
Species: Homo sapiens
Database: DSigDB
Evidence: approved drug, ChEMBL activity

Targets (4):
- APEX1 (apurinic/apyrimidinic endodeoxyribonuclease 1): Potency 35481.3 nM
- FOLR1 (folate receptor alpha)
- FOLR2 (folate receptor beta)
- HSD17B10 (hydroxysteroid 17-beta dehydrogenase 10): Potency 12589.3 nM; Potency 25118.9 nM
